HP_ANKLE_HYPERMOBILITY
Homo sapiens, MSigDB 2026.2.Hs, Human Phenotype Ontology

Ankle hypermobility. The ankle joint can move, passively and/or actively, beyond normal limits along its physiological axes. []

Exact source: HP:0006460

Members (5):
GLI3, COMP, MFN2, PYCR2, COL6A1
